Relations of Homo sapiens HCLS1 in curated interaction databases, through Pathway Commons

HCLS1 interacts with ACTA1 (HPRD) [PMID 12534372]; ACTR2 (HPRD) [PMID 12534372]; ACTR3 (BioGRID) [PMID 12534372]; ADAM10 (IntAct) [PMID 25036101]; ATG16L1 (BioGRID) [PMID 30196744]; BLZF1 (IntAct/BioGRID) [PMID 20211142]; CASP3 (IntAct/BioGRID/HPRD) [PMID 11689006, 11988074, 25241761]; CD79A (BioGRID/HPRD) [PMID 7927516]; CFTR (IntAct) [PMID 17110338]; CLUAP1 (BioGRID) [PMID 29615496]; CRYAA (BioGRID) [PMID 24453475]; CSNK2A1 (BioGRID/HPRD) [PMID 10806407, 11988074]; DCAF15 (BioGRID) [PMID 31452512]; ENG (IntAct/BioGRID) [PMID 31540324]; FGR (BioGRID/HPRD) [PMID 10066823]; GRB2 (BioGRID) [PMID 9670936]; HAX1 (BIND/HPRD) [PMID 9058808]; HS1BP3 (HPRD) [PMID 10590261]; IFNGR1 (BioGRID) [PMID 33961781]; IKBKG (IntAct/BioGRID) [PMID 20211142]; KCNA3 (BioGRID) [PMID 25739456]; KCNS3 (BioGRID) [PMID 33961781]; LYN (IntAct/BioGRID/HPRD) [PMID 7682714, 15795233]; LZTR1 (IntAct/BioGRID) [PMID 20211142]; MAP4K1 (BioGRID/HPRD) [PMID 10233887].
HCLS1 interacts with NHLRC2 (BioGRID) [PMID 30397336]; NOTCH1 (IntAct/BioGRID) [PMID 23022380]; PIK3CA (IntAct) [PMID 34591642]; QKI (IntAct/BioGRID/HPRD) [PMID 16713569]; RIGI (BioGRID) [PMID 32513696]; SH2D4A (IntAct/BioGRID/HPRD) [PMID 16189514, 25416956, 31515488, 32296183]; SH3BP2 (IntAct/BioGRID) [PMID 32296183]; SNCA (IntAct/BioGRID) [PMID 28514442, 33961781]; SNX1 (IntAct/BioGRID) [PMID 28514442, 33961781]; SNX5 (IntAct/BioGRID) [PMID 28514442, 33961781]; SNX6 (BioGRID) [PMID 33961781]; SSBP3 (IntAct/BioGRID) [PMID 20211142]; SYK (IntAct/BioGRID/HPRD) [PMID 9104825, 25241761]; TERF1 (IntAct/BioGRID) [PMID 21044950]; TRIM29 (IntAct/BioGRID) [PMID 20211142]; U2AF2 (BioGRID) [PMID 26641092]; WAS (IntAct/HPRD) [PMID 15166239, 21398607]; WIPF1 (IntAct) [PMID 21398607]; ZBTB25 (IntAct/BioGRID) [PMID 20211142].